Organism: Sus scrofa
Source: Gene Ontology annotations
Aspect: molecular function
Evidence codes: IEA electronic annotation; ISS sequence or structural similarity

Genes annotated directly (3):
- WT1 (WT1 transcription factor): enables, IEA; ISS
- EGR1 (early growth response 1): enables, IEA
- UHRF1 (ubiquitin like with PHD and ring finger domains 1): enables, IEA

GO term: hemi-methylated DNA-binding
Binding to double-stranded hemi-methylated DNA at replication foci (one strand methylated, while the other strand is unmethylated). Methylation of cytosine or adenine in DNA is an important mechanism for establishing stable heritable epigenetic marks.
Identifier: GO:0044729
Synonyms: double-stranded hemi-methylated DNA binding
Parent terms: is a double-stranded DNA binding
